Organism: Homo sapiens
Source: Harmonizome dataset DISEASES Experimental Gene-Disease Association Evidence Scores
Set type: disease
Association: gene-disease associations by integrating evidence from experimental studies
Measurement: genetic association by data aggregation from genome-wide association and other genetic association studies

Genes (9):
CELSR2, MRPS6, PHACTR1, MIA3, SMARCA4, CXCL12, WDR12, MTARC1, SLC22A3

Gene set: myocardial infarction
Xref MGI. (Human Disease Ontology, DOID_5844)
